Organism: Sus scrofa
Source: miEAA, miRBase Chromosomes precursor

microRNAs (4):
ssc-mir-450a, ssc-mir-450b, ssc-mir-450c, ssc-mir-542

microRNA set: Chromosome UScaf3177
